# polyneuropathy

Organism: Homo sapiens
Source: Alliance of Genome Resources disease annotations
Evidence codes: IAGP association of genotype and phenotype; IEA electronic annotation; IEP expression pattern

A peripheral system disease that is characterized by damage affecting peripheral nerves (peripheral neuropathy) in roughly the same areas on both sides of the body, featuring weakness, numbness, pins-and-needles, and burning pain.

Associated genes (11):
- DMXL2 (Dmx like 2): implicated, IAGP
- IL6 (interleukin 6): marker, IEP PMID:19131463
- SOD3 (superoxide dismutase 3): implicated, IAGP PMID:12815947
- IL1B (interleukin 1 beta): marker via orthology, IEA based on Il1b (Rno)
- HLA-DRB1 (major histocompatibility complex, class II, DR beta 1): implicated, IAGP PMID:20211906
- SOD2 (superoxide dismutase 2): implicated, IAGP PMID:12815947
- SERPINE1 (serpin family E member 1): marker, IEP PMID:9201602
- CST3 (cystatin C): marker, IEP PMID:11134381
- RPIA (ribose 5-phosphate isomerase A): implicated, IAGP
- APOA4 (apolipoprotein A4): marker, IEP PMID:19589605
- FCGR3A (Fc gamma receptor IIIa): implicated, IAGP PMID:24487381

Further genes annotated to more specific terms (47):
PMP22, ELP3, NR3C1, DNMT1, ZFHX2, SOX10, KIF1A, DHH, ABCA1, HARS2, SPTLC2, CCL2, DST, CTSB, ATL1, AIRE, IGF1R, IGF1, HCRT, SPTLC1, NGF, PRDM12, POLG2, ELP1, GRM5,
WNK1, CCT7, ACOX1, TECPR2, GDNF, ABHD12, RFC1, IGF2, NDC1, SPTLC3, ATL3, CCT4, CD86, RETREG1, CCT5, BACE1, MIR15B, MPZ, HARS1, SCN11A, MMP9, NTRK1

Identifier: DOID:1389
Synonyms: acquired polyneuropathies; acquired polyneuropathy; Familial Polyneuropathies; Familial Polyneuropathy; inherited polyneuropathy; motor polyneuropathies
Parent terms: is a peripheral nervous system disease
Child terms with annotated genes: hereditary sensory and autonomic neuropathy (21); 46,XY gonadal dysgenesis with minifascicular neuropathy (1); mitochondrial DNA depletion syndrome 16B (1); neurodevelopmental disorder with achalasia, polyneuropathy, and alacrima (1); PHARC syndrome (1); PCWH syndrome (2); Tangier disease (1); alcoholic neuropathy (5); sensory peripheral neuropathy (6); polyradiculoneuropathy (10); demyelinating polyneuropathy (2)
